Organism: Mus musculus
Source: miEAA, TransmiR Transcription factors precursor

microRNAs (3):
- mmu-mir-1938
- mmu-mir-101c
- mmu-mir-3535

microRNA set: Tcea1
